Organism: Rattus norvegicus
Source: Rat Genome Database disease ontology annotations
Evidence codes: IEP expression pattern; ISO sequence orthology

Genes annotated directly (25):
- Cxcl9 (C-X-C motif chemokine ligand 9): ISO from CTD PMID:18957084
- Aif1 (allograft inflammatory factor 1): treatment, IEP PMID:30989724
- Cxcl10 (C-X-C motif chemokine ligand 10): IEP PMID:38842512; ISO from CTD PMID:18957084
- Hif1a (hypoxia inducible factor 1 subunit alpha): IEP PMID:38842512
- Nos2 (nitric oxide synthase 2): IEP PMID:21179332
- Csf2 (colony stimulating factor 2): IEP PMID:18848347
- Esr2 (estrogen receptor 2): ISO PMID:17522255
- Cdk2 (cyclin dependent kinase 2): IEP PMID:38842512
- Erbb4 (erb-b2 receptor tyrosine kinase 4): disease progression, IEP PMID:30989724
- Tnf (tumor necrosis factor): treatment, ISO PMID:16622179
- Erbb2 (erb-b2 receptor tyrosine kinase 2): disease progression, IEP PMID:30989724
- Vcam1 (vascular cell adhesion molecule 1): ISO PMID:22441309
- Vegfa (vascular endothelial growth factor A): IEP PMID:38842512
- Cxcl11 (C-X-C motif chemokine ligand 11): IEP PMID:38842512; ISO from CTD PMID:18957084
- Csf1 (colony stimulating factor 1): treatment, ISO PMID:22441309
- Cdk6 (cyclin-dependent kinase 6): IEP PMID:38842512
- Ngf (nerve growth factor): IEP PMID:38842512; ISO PMID:23028581 | treatment, ISO PMID:18162370; ISO PMID:20227820
- Mapk14 (mitogen activated protein kinase 14): treatment, IEP PMID:30989724
- Ccnd1 (cyclin D1): IEP PMID:38842512
- Nrg1 (neuregulin 1): disease progression, IEP PMID:30989724
- Adrb2 (adrenoceptor beta 2): susceptibility, ISO PMID:12442007
- Mtor (mechanistic target of rapamycin kinase): ISO PMID:22738385
- Crp (C-reactive protein): ISO PMID:21284020
- Mki67 (marker of proliferation Ki-67): ISO PMID:21166752
- Cxcl1 (C-X-C motif chemokine ligand 1): IEP PMID:38842512

Disease: interstitial cystitis
A condition with recurring discomfort or pain in the URINARY BLADDER and the surrounding pelvic region without an identifiable disease. Severity of pain in interstitial cystitis varies greatly and often is accompanied by increased urination frequency and urgency.
Identifier: DOID:13949
Synonyms: interstitial cystitides; painful bladder syndrome; ulcerative cystitis
Parent terms: is a cystitis
